Organism: Mus musculus
Source: Mouse Genome Informatics, Mammalian Phenotype annotations of single-gene genotypes

Genes whose perturbation gives this phenotype (4):
- Arb2a (ARB2 cotranscriptional regulator A): Arb2a<em2(IMPC)Ccpcz>/Arb2a<em2(IMPC)Ccpcz>
- Nub1 (negative regulator of ubiquitin-like proteins 1): Nub1<tm1b(EUCOMM)Hmgu>/Nub1<tm1b(EUCOMM)Hmgu>
- Pepd (peptidase D): Pepd<tm1a(KOMP)Wtsi>/Pepd<tm1a(KOMP)Wtsi>
- Ube3c (ubiquitin protein ligase E3C): Ube3c<tm1b(EUCOMM)Hmgu>/Ube3c<tm1b(EUCOMM)Hmgu>

Phenotype: decreased Ly6C-positive NK T cell number
reduction in the number of NK T cells expressing the memory marker Ly6C
Identifier: MP:0013678
Synonyms: decreased Ly6C-positive natural killer T cell number; reduced Ly6C-positive NK T cell number
Parent terms: is a decreased NK T cell number; is a abnormal Ly6C-positive NK T cell number
